# Coloboma of iris

Organism: Homo sapiens
Source: Orphanet rare diseases and associated genes

A rare, genetic, developmental defect of the eye characterized by a uni- or bilateral notch, gap, hole or fissure, typically located in the inferonasal quadrant of the eye, involving only the pigment epithelium or the iris stroma (incomplete) or involving both (complete), manifesting with iris shape anomalies (e.g. 'keyhole' or oval pupil) and/or photophobia. Association with colobomata in other parts of the eye (incl. ciliary body, zonule, choroid, retina, optic nerve) and complex malformation syndromes (such as CHARGE syndrome) may be observed.

Associated genes (5):
- FZD5 (frizzled class receptor 5): disease-causing germline mutation(s) (gain of function), PMID:26908622
- ABCB6 (ATP binding cassette subfamily B member 6 (LAN blood group)): disease-causing germline mutation(s), PMID:22226084
- ACTG1 (actin gamma 1): disease-causing germline mutation(s), PMID:28493397
- PAX6 (paired box 6): disease-causing germline mutation(s), PMID:12721955 PMID:16604056
- SALL2 (spalt like transcription factor 2): disease-causing germline mutation(s) (loss of function), PMID:24412933

Identifier: ORPHA:98944
Parent terms: is a Anterior segment developmental anomaly without extraocular manifestations
